# pantothenate kinase activity

Organism: Bos taurus
Source: Gene Ontology annotations
Aspect: molecular function
Evidence codes: IBA biological aspect of ancestor; IEA electronic annotation; ISS sequence or structural similarity

Catalysis of the reaction: ATP + pantothenate = ADP + D-4'-phosphopantothenate.

Genes annotated directly (3):
- PANK1 (pantothenate kinase 1): enables, IEA; IBA
- PANK2 (pantothenate kinase 2): enables, IEA; IBA
- PANK3 (pantothenate kinase 3): enables, IEA; ISS; IBA

Shown not to apply (1):
- PANK4 (pantothenate kinase 4 (inactive)): enables, IBA

Identifier: GO:0004594
Parent terms: is a kinase activity; is a phosphotransferase activity, alcohol group as acceptor
